# GOBP_NEGATIVE_REGULATION_OF_PEPTIDYL_TYROSINE_PHOSPHORYLATION

Organism: Homo sapiens
Source: MSigDB 2026.2.Hs, GO biological process

negative regulation of peptidyl-tyrosine phosphorylation

Members (23):
GPRC5A PARP14 SFRP2 CADM4 SRCIN1 PIBF1 PTK6 SOCS5 IL7 CHMP6 PTPN2 TSG101 IL2RG SOCS4 ZGPAT ERRFI1 DMTN SAMSN1 IL7R VPS25 ZFYVE28 SNX6 SFRP1

Exact source: GO:0050732
